GO term: tertiary granule
Species: Homo sapiens
Database: Gene Ontology annotations
Description: A secretory granule that contains cathepsin and gelatinase and is readily exocytosed upon cell activation; found primarily in mature neutrophil cells.
Identifier: GO:0070820
Synonyms: gelatinase granule
Parent terms: is a secretory granule
Child terms with annotated genes: tertiary granule membrane (73); ficolin-1-rich granule membrane (61); tertiary granule lumen (55)
Aspect: cellular component
Evidence codes: IDA direct assay

Genes annotated directly (4):
- STXBP2 (syntaxin binding protein 2): located in, IDA PMID:18588921
- STXBP3 (syntaxin binding protein 3): located in, IDA PMID:18588921
- STX7 (syntaxin 7): located in, IDA PMID:20170677
- ADAM8 (ADAM metallopeptidase domain 8): located in, IDA PMID:17548643

Further genes annotated to more specific terms (160):
CD300A CHIT1 CD53 NCKAP1L DSG1 IDH1 LILRA3 GPR84 ALDOC LTA4H RAB14 HBB CEACAM1 ENPP4 CLEC4C SIGLEC14 TARM1 GOLGA7 DOK3 SIRPA CEACAM8 CYBB PTAFR SLC2A3 TMEM63A
ORM1 CDA PLD1 ITGAX ATP6V0C MMP8 LRG1 GAA ATAD3B DSP FRMPD3 ATP8B4 MCEMP1 CSTB CD55 MMP9 B2M PPBP CTSD OLFM4 TMT1A GGH CYFIP1 PRSS3 FOLR3
LYZ LGALS3 TBC1D10C LTF PTPRB CLEC4D CD47 RHOA FPR1 CLEC5A CD93 TMC6 PTPN6 PKP1 AP2A2 LAMP1 TIMP2 YPEL5 CTSH TCN1 FPR2 FCER1G TNFAIP6 DYNLL1 STBD1
PRG3 DIAPH1 ITGAM PTX3 ATP6V0A1 TCIRG1 LAMTOR3 HP ARMC8 ITGB2 KCNAB2 CYSTM1 NIT2 FLG2 RAP2B ANO6 FCAR STOM CD59 HGSNAT PLAU NBEAL2 UBR4 VAMP8 ARL8A
FTH1 PRCP TSPAN14 CD177 PGLYRP1 LAIR1 GSDMD QPCT SERPINB12 SVIP SNAP25 CD33 DYNC1LI1 CANT1 SLC11A1 ATP6AP2 ADGRE3 SERPINB6 SIGLEC5 CRISP3 OLR1 QSOX1 NFASC LAMTOR1 SPTAN1
MGAM CD58 LAMTOR2 CXCL1 OSCAR CNN2 SERPINB10 DSC1 ADAM10 TRPM2 SNAP23 LILRB2 NRAS ILF2 DBNL PTPRN2 PGM1 VAMP1 COPB1 CYBA RAC1 RAP2C CHRNB4 CLEC12A VPS35L
ASAH1 CFP CR1 CAMP ATP11A TMEM179B CST3 LAMP2 CTSS ALDOA
